# leukoencephalopathy with vanishing white matter

Organism: Homo sapiens
Source: Alliance of Genome Resources disease annotations
Evidence codes: IAGP association of genotype and phenotype; IEA electronic annotation

A leukodystrophy characterized by variable neurologic features resulting from deficiency in astrocyte maturation, including progressive cerebellar ataxia, spasticity, and cognitive impairment associated with white matter lesions on brain imaging with onset from early infancy to adulthood.

Associated genes (5):
- EIF2B1 (eukaryotic translation initiation factor 2B subunit alpha): implicated via orthology, IEA based on GCN3 (Sce)
- EIF2B2 (eukaryotic translation initiation factor 2B subunit beta): implicated, IAGP PMID:11704758 | implicated via orthology, IEA based on GCD7 (Sce)
- EIF2B3 (eukaryotic translation initiation factor 2B subunit gamma): implicated via orthology, IEA based on eif2b3 (Dre)
- EIF2B4 (eukaryotic translation initiation factor 2B subunit delta): implicated via orthology, IEA based on Eif2b4 (Mmu), GCD2 (Sce)
- EIF2B5 (eukaryotic translation initiation factor 2B subunit epsilon): implicated via orthology, IEA based on Eif2b5 (Mmu), GCD6 (Sce), eif2b5 (Dre) | implicated, IAGP PMID:11704758

Identifier: DOID:0060868
Synonyms: CACH; CACH/VWM; childhood ataxia with central nervous system hypomyelination; childhood ataxia with central nervous system hypomyelinization; VANISHING WHITE MATTER DISEASE; vanishing white matter leukodystrophy
Parent terms: is a autosomal recessive disease; is a leukodystrophy; is a ovarian disease; is a Leukoencephalopathies
Child terms with annotated genes: leukoencephalopathy with vanishing white matter 5 (1); leukoencephalopathy with vanishing white matter 4 (1); leukoencephalopathy with vanishing white matter 3 (1); leukoencephalopathy with vanishing white matter 2 (1); leukoencephalopathy with vanishing white matter 1 (1)
